Organism: Canis lupus familiaris
Source: Gene Ontology annotations
Aspect: biological process
Evidence codes: IBA biological aspect of ancestor; IEA electronic annotation; ISS sequence or structural similarity

Genes annotated directly (2):
- MT2A (metallothionein 1H): involved in, ISS; IEA
- MT1E (metallothionein 1E): involved in, ISS; IEA

Genes annotated directly: involved in, IEA (5):
- A0A8I3MGP6
- GLRA1 (glycine receptor alpha 1)
- GLRA2 (glycine receptor alpha 2)
- HVCN1 (hydrogen voltage gated channel 1)
- MTF1 (metal regulatory transcription factor 1)

Genes annotated directly: involved in, IBA; IEA (5):
MT-III A0A8I3NGB2 LOC119877135 MT4 A0A8I3NL40

GO term: cellular response to zinc ion
Any process that results in a change in state or activity of a cell (in terms of movement, secretion, enzyme production, gene expression, etc.) as a result of a zinc ion stimulus.
Identifier: GO:0071294
Synonyms: cellular response to zinc
Parent terms: is a response to zinc ion; is a cellular response to metal ion
